microRNA set: regulation of mRNA binding
Species: Homo sapiens
Database: miEAA, miRPathDB GO Biological process mature

microRNAs (1):
hsa-miR-16-5p
